# Amyloid deposition

Organism: Homo sapiens
Source: Human Phenotype Ontology gene annotations

Pathologic deposits of specific fibrillar protein aggregates with distinct microscopic properties, particularly affinity for the dye Congo red with typical birefringence.

Genes with this phenotype in their diseases (18):
- APOA1 (apolipoprotein A1): (OMIM:620657, 1/1)
- ASXL1 (ASXL transcriptional regulator 1): Systemic mastocytosis with associated hematologic neoplasm (ORPHA:98849, very rare)
- CCND1 (cyclin D1): multiple myeloma (OMIM:254500)
- CST3 (cystatin C): ACys amyloidosis (ORPHA:100008, frequent)
- GPR35 (G protein-coupled receptor 35): Primary sclerosing cholangitis (ORPHA:171)
- HGD (homogentisate 1,2-dioxygenase): Alkaptonuria (ORPHA:56, occasional)
- KIT (KIT proto-oncogene, receptor tyrosine kinase): Systemic mastocytosis with associated hematologic neoplasm (ORPHA:98849, very rare)
- LIG4 (DNA ligase 4): multiple myeloma (OMIM:254500)
- LYZ (lysozyme): hereditary systemic amyloidosis 5 (OMIM:620658, 1/1)
- MEFV (MEFV innate immunity regulator, pyrin): Familial Mediterranean fever (ORPHA:342, occasional); autosomal recessive familial Mediterranean fever (OMIM:249100, 5/115)
- MST1 (macrophage stimulating 1): Primary sclerosing cholangitis (ORPHA:171)
- NLRP1 (NLR family pyrin domain containing 1): corneal intraepithelial dyskeratosis-palmoplantar hyperkeratosis-laryngeal dyskeratosis syndrome (OMIM:615225)
- SAA1 (serum amyloid A1): AA amyloidosis (ORPHA:85445, very frequent)
- SEMA4D (semaphorin 4D): Primary sclerosing cholangitis (ORPHA:171)
- SRSF2 (serine and arginine rich splicing factor 2): Systemic mastocytosis with associated hematologic neoplasm (ORPHA:98849, very rare)
- TCF4 (transcription factor 4): Primary sclerosing cholangitis (ORPHA:171)
- TET2 (tet methylcytosine dioxygenase 2): Systemic mastocytosis with associated hematologic neoplasm (ORPHA:98849, very rare)
- TTR (transthyretin): amyloidosis, hereditary systemic 1 (OMIM:105210, 4/4)

Further genes annotated to more specific terms (32):
- IL12A (interleukin 12A)
- POLA1 (DNA polymerase alpha 1, catalytic subunit)
- TNFRSF1A (TNF receptor superfamily member 1A)
- ITM2B (integral membrane protein 2B)
- APP (amyloid beta precursor protein)
- C4A (complement C4A (Chido/Rodgers blood group))
- APOE (apolipoprotein E)
- SLC7A7 (solute carrier family 7 member 7)
- PRNP (prion protein (Kanno blood group))
- MMP1 (matrix metallopeptidase 1)
- IL31RA (interleukin 31 receptor A)
- FAS (Fas cell surface death receptor)
- IL10 (interleukin 10)
- B2M (beta-2-microglobulin)
- NLRP3 (NLR family pyrin domain containing 3)
- IL23R (interleukin 23 receptor)
- TACSTD2 (tumor associated calcium signal transducer 2)
- UBAC2 (UBA domain containing 2)
- KLRC4 (killer cell lectin like receptor C4)
- PSEN2 (presenilin 2)
- GSN (gelsolin)
- TLR4 (toll like receptor 4)
- IL12A-AS1 (IL12A antisense RNA 1)
- IFNGR1 (interferon gamma receptor 1)
- CCR1 (C-C motif chemokine receptor 1)
- COL7A1 (collagen type VII alpha 1 chain)
- OSMR (oncostatin M receptor)
- HLA-B (major histocompatibility complex, class I, B)
- FGA (fibrinogen alpha chain)
- RET (ret proto-oncogene)
- ERAP1 (endoplasmic reticulum aminopeptidase 1)
- STAT4 (signal transducer and activator of transcription 4)

Identifier: HP:0011034
Parent terms: is a Abnormality of metabolism/homeostasis
Child terms with annotated genes: Amyloid deposition by anatomical site (25); AA amyloidosis (16)
